Compound: WAY-304063
Species: Homo sapiens
Database: Probes & Drugs

Targets (4):
- GLA (galactosidase alpha): biochemical pActivity 5.05
- NPC1 (NPC intracellular cholesterol transporter 1): biochemical pActivity 5.25
- FTL (ferritin light chain): biochemical pActivity 4.4
- HPGD (15-hydroxyprostaglandin dehydrogenase): biochemical pActivity 4.55
